Phenotype: sensitive to leptomycin B
Species: Schizosaccharomyces pombe
Database: PomBase single-locus phenotype annotations
Description: A phenotype observed in the vegetative growth phase of the life cycle in which cells show increased sensitivity to leptomycin B. Cells stop growing (and may die) at a concentration of leptomycin B that allows wild type cells to grow.
Identifier: FYPO:0000714
Synonyms: hypersensitive to leptomycin B; sensitive to leptomycin B during vegetative growth; sensitive to LMB
Parent terms: is a increased sensitivity to chemical during vegetative growth

Genes whose perturbation gives this phenotype (2):
- crm1 (karyopherin/importin beta family nuclear export signal receptor Crm1): crm1-809 (amino_acid_mutation, Not assayed or wild type, cell growth assay) PMID:11318103; crm1-809 (amino_acid_mutation, Not assayed or wild type, cell growth assay) PMID:10430904; crm1-809 (amino_acid_mutation, Not assayed or wild type, cell growth assay) PMID:8569688; 5 more
- pmd1 (leptomycin transmembrane transporter Pmd1): pmd1delta (deletion, cell growth assay) PMID:21340088; pmd1delta (deletion, cell growth assay) PMID:1349418
